Disease: autosomal dominant dyskeratosis congenita 2
Species: Rattus norvegicus
Database: Rat Genome Database disease ontology annotations
Description: A dyskeratosis congenita that has material basis in an autosomal dominant mutation of the TERT gene on chromosome 5p15.33.
Identifier: DOID:0070016
Synonyms: DKCA2
Parent terms: is a Autosomal Dominant Dyskeratosis Congenita
Evidence codes: ISO sequence orthology

Genes annotated directly (1):
- Tert (telomerase reverse transcriptase): ISO from OMIM; ISO from ClinVar PMID:12629597
